GO term: eukaryotic translation initiation factor 3 complex
Species: Candida tropicalis MYA-3404
Database: Gene Ontology annotations
Description: A complex of several polypeptides that plays at least two important roles in protein synthesis: First, eIF3 binds to the 40S ribosome and facilitates loading of the Met-tRNA/eIF2.GTP ternary complex to form the 43S preinitiation complex. Subsequently, eIF3 apparently assists eIF4 in recruiting mRNAs to the 43S complex. The eIF3 complex contains five conserved core subunits, and may contain several additional proteins; the non-core subunits are thought to mediate association of the complex with specific sets of mRNAs.
Identifier: GO:0005852
Synonyms: eIF-3; eIF3
Parent terms: is a protein-containing complex; part of cytoplasm
Aspect: cellular component
Evidence codes: IEA electronic annotation

Genes annotated directly (1):
- NIP1 (translation initiation factor eIF3 subunit c): part of, IEA
